Gene-disease associations from all sources, text mining included, DisGeNET
Organism: Homo sapiens

HIGH DENSITY LIPOPROTEIN CHOLESTEROL LEVEL QUANTITATIVE TRAIT LOCUS 12: LIPC, ALDH1A2
HIGH DENSITY LIPOPROTEIN CHOLESTEROL LEVEL QUANTITATIVE TRAIT LOCUS 6: SCARB1
HIRSCHSPRUNG DISEASE, SUSCEPTIBILITY TO, 2: EDNRB
HIRSCHSPRUNG DISEASE, SUSCEPTIBILITY TO, 3: GDNF, GDNF-AS1
HIRSCHSPRUNG DISEASE, SUSCEPTIBILITY TO, 4: EDN3
HIV Enteropathy: TAC1
HIV Seropositivity: ALB
HIV peripheral neuropathy: IFNG
HIV-1 VIREMIA, SUSCEPTIBILITY TO: HLA-B
HIV-1-Associated Cognitive Motor Complex: ADRB2, OPRM1
HIVEP2-related intellectual disability: HIVEP2
HOLOPROSENCEPHALY 11: CDON
HOLOPROSENCEPHALY 2 (disorder): SIX3, ZIC2
HOLOPROSENCEPHALY 3: SHH, SIX3, VIP, VIPR2
HOLOPROSENCEPHALY 4 (disorder): TGIF1, SIX3, ZIC2
HOLOPROSENCEPHALY 5: ZIC2, SIX3, TGIF1
HOLOPROSENCEPHALY 7: PTCH1
HOMOCYSTEINE, TOTAL PLASMA, ELEVATED: CTH
HOMOCYSTINURIA DUE TO DEFICIENCY OF N(5,10)-METHYLENETETRAHYDROFOLATE REDUCTASE ACTIVITY: MTHFR, CYP7A1, SAA2, NR1H4, IKZF2
HOMOCYSTINURIA DUE TO MTHFR DEFICIENCY: MTHFR
HOMOCYSTINURIA, PYRIDOXINE-NONRESPONSIVE: CBS
HPFH deletion type: HBG1, HBG2, HPFH2
HUMAN IMMUNODEFICIENCY VIRUS TYPE 1, INCREASED PERINATAL TRANSMISSION OF: CCR5AS
HUMAN IMMUNODEFICIENCY VIRUS TYPE 1, RAPID PROGRESSION TO AIDS: MVB12A, BISPR
HUMAN PAPILLOMAVIRUS TYPE 18 INTEGRATION SITE 1: HPV18I1
HUMAN PAPILLOMAVIRUS TYPE 18 INTEGRATION SITE 2: HPV18I2
HUMEROFEMORAL HYPOPLASIA WITH RADIOTIBIAL RAY DEFICIENCY: RSPO2
HUNTINGTON DISEASE-LIKE 1: PRNP
HUNTINGTON DISEASE-LIKE 3 (disorder): ABCA1, JPH3
HUTCHINSON-GILFORD PROGERIA SYNDROME, ATYPICAL: LMNA
HYDATIDIFORM MOLE, RECURRENT, 2: KHDC3L
HYDROCEPHALUS, CONGENITAL, 2, WITH OR WITHOUT BRAIN OR EYE ANOMALIES: MPDZ, ACADM
HYDROCEPHALUS, CONGENITAL, 3, WITH BRAIN ANOMALIES: WDR81
HYDROCEPHALUS, X-LINKED, WITH HIRSCHSPRUNG DISEASE: L1CAM
HYDROLETHALUS SYNDROME 1: HYLS1, KIF7, PUS3
HYDROPS, LACTIC ACIDOSIS, AND SIDEROBLASTIC ANEMIA: LARS2
HYPER-IgE RECURRENT INFECTION SYNDROME 1, AUTOSOMAL DOMINANT: STAT3, PGM3
HYPER-IgE RECURRENT INFECTION SYNDROME 2, AUTOSOMAL RECESSIVE: DOCK8
HYPER-IgE RECURRENT INFECTION SYNDROME 3, AUTOSOMAL RECESSIVE: ZNF341
HYPER-IgM IMMUNODEFICIENCY, X-LINKED, WITH ECTODERMAL DYSPLASIA, HYPOHIDROTIC: IKBKG, CD40LG, TNF
